Organism: Rattus norvegicus
Source: Rat Genome Database disease ontology annotations
Evidence codes: ISO sequence orthology

Genes annotated directly (1):
- Inpp5e (inositol polyphosphate-5-phosphatase E): ISO from CTD; ISO from OMIM; ISO from ClinVar PMID:15786477; 1 more

Disease: MORM Syndrome
Identifier: DOID:9006992
Synonyms: IMPAIRED INTELLECTUAL DEVELOPMENT, TRUNCAL OBESITY, RETINAL DYSTROPHY, AND MICROPENIS SYNDROME; Mental retardation, truncal Obesity, Retinal dystrophy and Micropenis; Mental retardation, truncal Obesity, Retinal dystrophy and Micropenis syndrome; MORMS
Parent terms: is a intellectual disability; is a penile disease; is a syndrome; is a eye disease; is a Multiple Abnormalities; is a obesity
